Organism: Homo sapiens
Source: DSigDB
Evidence: ChEMBL activity

Targets (1):
- NFE2L2 (NFE2 like bZIP transcription factor 2): Potency 14581.0 nM

Compound: thiamine
